AP1G1
Homo sapiens, Harmonizome dataset Pathway Commons Protein-Protein Interactions

adaptor-related protein complex 1, gamma 1 subunit. Adaptins are important components of clathrin-coated vesicles transporting ligand-receptor complexes from the plasma membrane or from the trans-Golgi network to lysosomes. The adaptin family of proteins is composed of four classes of molecules named alpha, beta-, beta prime- and gamma- adaptins. Adaptins, together with medium and small subunits, form a heterotetrameric complex called an adaptor, whose role is to promote the formation of clathrin-coated pits and vesicles. The protein encoded by this gene is a gamma-adaptin protein and it belongs to the adaptor complexes large subunits family. Two transcript variants encoding different isoforms have been found for this gene. [provided by RefSeq, Jul 2008] (NCBI Entrez Gene Database, 164)

Link: http://www.ncbi.nlm.nih.gov/gene/164
Set type: interacting protein
Association: protein-protein associations from low-throughput or high-throughput protein-protein interaction data
Measurement: association by data aggregation

Genes (715):
ABR, ACAP2, ACOT11, ACOT8, ACTN4, ADAM10, ADRM1, AFTPH, AGK, AHNAK, AIDA, AKAP8L, AKT1S1, ALG1, ANKRD11, ANXA1, ANXA11, ANXA2, ANXA3, ANXA4, ANXA5, ANXA6, ANXA7, ANXA9, AP1AR,
AP1B1, AP1M1, AP1M2, AP1S1, AP1S2, AP2A1, AP2B1, AP2M1, AP2S1, AP3D1, ARAP1, ARCN1, ARF1, ARF4, ARHGAP35, ARHGAP8, ARHGEF10L, ARL1, ARL2, ARL6IP1, ARL8A, ASAH1, ASB10, ASPH, ASPSCR1,
ATG5, ATG7, ATM, ATP1A1, ATP2A2, ATP5F1A, ATP5F1C, ATP5MF, ATP5MK, ATP5PO, ATP6V0C, ATP6V0D1, ATP6V1A, ATP6V1B2, ATP6V1C1, ATP6V1C2, ATP6V1D, ATP6V1E1, ATP6V1G1, ATP6V1H, ATXN10, AURKB, BAG2, BAZ1A, BAZ1B,
BCAP29, BCAP31, BCCIP, BET1, BICD1, BIN1, BLOC1S5, BLOC1S6, BSG, CAB39, CACYBP, CAD, CADPS2, CALR, CANX, CASK, CCDC50, CCDC85C, CCND1, CCT2, CCT3, CCT4, CCT5, CCT6A, CDC42,
CDC42BPB, CDC42EP1, CDC5L, CDIPT, CDK1, CDK4, CDK5, CENPV, CEPT1, CFL1, CHD3, CHD4, CHMP1A, CHMP1B, CHMP2A, CHMP5, CHP1, CISD2, CKAP5, CLINT1, CLN6, CLPP, CLPX, CLTA, CLTC,
CNN2, CNPY3, COG3, COG4, COMMD3, COPA, COPB1, COPB2, COPE, COPG1, COPG2, COPZ1, COXFA4, CPNE1, CPNE3, CSNK1A1, CSNK2A2, CTNNB1, CTNND1, CYB5R3, DARS1, DCTN2, DCTN3, DDB1, DDOST,
DDX6, DGKK, DGKQ, DIAPH1, DIDO1, DNAJA1, DNAJA2, DNAJA4, DNAJB1, DNAJB11, DNAJC6, DNER, DNM2, DNMBP, DOCK1, DOCK5, DOCK6, DPM1, DST, DUSP3, DYNC1H1, DYNC1I2, DYNC1LI2, ECPAS, ECSIT,
EGFR, EHD1, EHD4, EIF2B1, EIF2B2, EIF2B3, EIF2B4, EIF2B5, EIF2D, EIF3B, EIF3H, EIF3I, ELMO3, ELOC, EMD, EPB41L2, EPHA2, EPRS1, EPS8, EPS8L2, EPS8L3, ERGIC1, ERGIC3, ERLIN1, ERLIN2,
ERP44, ESYT2, EXOC1, EXOC2, EXOC3, EXOC4, EXOC5, EXOC6, EXOC7, EXOC8, FAF2, FANCI, FAR1, FGD4, FKBP8, FLNB, FLOT1, FNBP1L, FOXK1, FOXK2, FRMPD3, GAA, GANAB, GATAD2A, GBF1,
GCDH, GCN1, GDI2, GIGYF2, GLUD1, GLYR1, GNA11, GNAI1, GNAI2, GNAI3, GNAS, GNB1, GOLIM4, GOLPH3, GOPC, GOSR1, GOSR2, GPRASP2, GPRC5A, GRB2, GRIPAP1, GSK3B, GTF3C1, GTF3C3, GTF3C5,
GTF3C6, HACD3, HADHA, HAX1, HCFC1, HEATR1, HGS, HIGD1A, HLA-C, HNRNPF, HNRNPH1, HNRNPM, HOOK1, HSD17B12, HSPA1B, HSPA4, HSPA4L, HSPA8, HSPBP1, HSPH1, HTT, HUWE1, HYOU1, IARS1, IFIH1,
ILKAP, IMMT, IMPDH2, IPCEF1, IPO7, IQGAP1, IQGAP2, IQGAP3, IRS4, IST1, JAK1, JUN, KDELR2, KIF13A, KIF1A, KIF20B, KIF2A, KIF4A, KIF5B, KIFC1, KLC1, KLC2, KLC4, KPNA2, LAGE3,
LAMP1, LARS1, LETM1, LGMN, LGR5, LIN7C, LMO7, LRCH4, LRP10, LYPLAL1, LZTR1, M6PR, MAD2L1, MAGED1, MAGED2, MAIP1, MAP1A, MAP2K3, MAP2K4, MAPK1, MAPK14, MAPK3, MAPK7, MAPK8, MAPK8IP3,
MAPKAPK3, MAPRE1, MARK2, MARS1, MAT2A, MBD3, MCM2, MGME1, MICOS13, MLF2, MOSPD2, MTA1, MTA2, MTHFD2, MTOR, MVP, MYH9, MYO7B, MYOF, NAPG, NCAPG, NDUFA8, NECAP1, NECAP2, NIBAN2,
NPM3, NRAS, NRBP1, NSF, NSMCE3, NUCLEOLIN, NUDC, NUP205, NUP50, NUP93, OSBP, OSBPL10, OSBPL11, OSBPL8, OSGEP, PACS1, PASK, PCBP2, PDCD4, PDCD6, PDCD6IP, PDS5A, PDS5B, PELO, PGAM5,
PGRMC1, PHB1, PHB2, PI4KA, PIK3C2B, PIK3R1, PIN1, PITPNA, PITPNB, PKN2, PLA2G4A, PLA2G4B, PLEC, PLEK2, PLEKHA2, PLEKHA5, PLEKHA7, PLEKHF2, PLEKHG3, PLEKHH1, PLIN3, PLS1, POLDIP2, POLR2H, PPM1A,
PPP1CA, PPP1CB, PPP1R7, PPP1R9B, PPP2CA, PPP2R5C, PPP2R5E, PPP4R3A, PPP5C, PPP6C, PPP6R3, PRAF2, PRKAB1, PRKAG1, PRKAR2A, PRKCD, PRKDC, PRPF8, PRRC1, PSEN1, PSMC2, PSMC5, PSMD3, PTK2, PTP4A1,
PTPN1, RAB10, RAB11B, RAB13, RAB14, RAB17, RAB18, RAB19, RAB1A, RAB1B, RAB21, RAB23, RAB2A, RAB33B, RAB35, RAB3GAP1, RAB43, RAB5A, RAB5B, RAB5C, RAB6A, RAB7A, RAB8A, RAB9A, RABAC1,
RABEP1, RABGEF1, RABL3, RABL6, RAC1, RACGAP1, RACK1, RALA, RALB, RAN, RANBP1, RANBP17, RANGAP1, RAP1A, RAP1GDS1, RAP2B, RAPGEF4, RARS1, RASL11A, RBBP7, RBX1, RCN2, RFC3, RHBDD2, RHEB,
RHOA, RHOT1, RHOT2, RIF1, RIMS1, RINT1, RMND1, RPL13, RPL18, RPL21, RPL23, RPL24, RPL29, RPL3, RPL31, RPL5, RPL6, RPL7, RPLP0, RPLP1, RPN1, RPN2, RPS27, RPS6KA5, RPS7,
RRAS2, RSF1, RSU1, RTN3, RUVBL1, RUVBL2, S100A11, SACM1L, SAR1A, SCAMP1, SCAMP2, SCAMP3, SCARB2, SCFD1, SCFD2, SCO2, SCP2, SDF2L1, SDF4, SDHA, SEC22B, SEC23A, SEC31A, SEC61A1, SEC61B,
SEL1L, SEPTIN10, SEPTIN11, SEPTIN14, SEPTIN2, SEPTIN7, SEPTIN8, SEPTIN9, SF3B3, SFT2D3, SGK3, SHB, SIGMAR1, SKP1, SLC16A1, SLC1A5, SLC25A1, SLC25A10, SLC25A11, SLC25A12, SLC25A13, SLC25A19, SLC25A21, SLC25A22, SLC25A3,
SLC25A33, SLC25A4, SLC25A6, SLC2A1, SLC30A9, SLC39A7, SLC3A2, SLC7A5, SMAD2, SMAD4, SMC1A, SMC2, SMC3, SMC4, SNAP23, SNF8, SNPH, SNRPF, SNX1, SNX12, SNX13, SNX14, SNX2, SNX3, SNX4,
SNX5, SPECC1L, SPTB, SPTBN1, SPTLC1, SRPRB, SSR1, SSR3, SSR4, STAG1, STAM, STAMBPL1, STARD10, STARD5, STAT1, STAT2, STAT3, STEAP3, STIP1, STOML2, STT3A, STUB1, STX12, STX16, STX17,
STX18, STX3, STX4, STX5, STXBP2, STXBP3, SWAP70, SYK, SYNE2, SYNJ2BP, SYNRG, SYP, TAGLN2, TAP1, TAP2, TARS2, TBC1D4, TCP1, TEC, TECR, TFRC, THOC2, TIMM13, TIMM23, TIMM50,
TIMMDC1, TJP1, TJP2, TLN1, TLN2, TM9SF1, TMED10, TMEM33, TMPO, TNFAIP8, TOM1, TOMM22, TOMM70, TP53, TP53BP2, TPX2, TRAFD1, TRAP1, TRAPPC3, TRAPPC4, TRIM24, TRIM28, TRIP10, TRRAP, TUBA1A,
TUBA1B, TUBA1C, TUBB2B, TUBB3, TUBB4A, TUBB4B, TUBB6, TXLNA, TXLNG, UBC, UBE2S, UCHL3, UHRF1, ULK3, UNC93B1, URGCP, USE1, USH1C, USP7, USP8, USP9X, VAC14, VAMP3, VAMP7, VAMP8,
VAPA, VAPB, VASP, VAV2, VCP, VDAC1, VIM, VIPAS39, VPS16, VPS18, VPS25, VPS26A, VPS28, VPS29, VPS33A, VPS33B, VPS35, VPS36, VPS37B, VPS4A, VPS4B, VPS51, VTA1, VTI1A, WASF2,
WASHC2A, WASL, WDR6, XPO1, XPO4, XPO5, XPO7, XPOT, XRCC6, ZFPL1, ZFYVE1, ZNF512B, ZW10, ZWILCH, ZWINT
